GO term: otolith development
Species: Bos taurus
Database: Gene Ontology annotations
Description: The process whose specific outcome is the progression of the otolith over time, from its formation to the mature structure.
Identifier: GO:0048840
Parent terms: is a animal gross anatomical part developmental process; part of inner ear development
Child terms with annotated genes: otolith morphogenesis (4); otolith mineralization (3)
Aspect: biological process
Evidence codes: IEA electronic annotation

Genes annotated directly (3):
- BLOC1S6 (biogenesis of lysosomal organelles complex 1 subunit 6): involved in, IEA
- OTOP1 (otopetrin 1): involved in, IEA
- SLC30A4 (solute carrier family 30 member 4): involved in, IEA

Further genes annotated to more specific terms (5):
OC90, SLC44A4, LRIG1, LRIG3, ATG4B
